Relations of Homo sapiens LHX8 in curated interaction databases, through Pathway Commons

LHX8 interacts with ABI2 (IntAct/BioGRID) [PMID 32296183]; ARID2 (IntAct/BioGRID) [PMID 35140242]; ATF2 (IntAct/BioGRID) [PMID 32296183]; ATF6B (BioGRID) [PMID 32296183]; AXIN1 (BioGRID) [PMID 26871637]; BANP (IntAct/BioGRID) [PMID 32296183]; BCL9 (IntAct/BioGRID) [PMID 35140242]; BRD7 (IntAct/BioGRID) [PMID 35140242]; CCHCR1 (IntAct/BioGRID) [PMID 32296183]; CCT5 (IntAct) [PMID 32814053]; CRK (IntAct/BioGRID) [PMID 25814554]; CSNK2A1 (IntAct/BioGRID) [PMID 32296183]; DMWD (IntAct) [PMID 32814053]; DPF1 (IntAct/BioGRID) [PMID 35140242]; ECH1 (IntAct/BioGRID) [PMID 35140242]; EFS (IntAct/BioGRID) [PMID 32296183]; FGFR3 (IntAct) [PMID 32814053]; FIGLA (IntAct/BioGRID) [PMID 32296183, 33961781]; FOSL2 (IntAct/BioGRID) [PMID 32296183]; FOXN1 (IntAct/BioGRID) [PMID 32296183]; GINS4 (IntAct/BioGRID) [PMID 32296183]; GLE1 (IntAct) [PMID 32814053]; GRIN2C (IntAct) [PMID 32814053]; GRN (IntAct) [PMID 32814053]; GRPEL1 (IntAct/BioGRID) [PMID 35140242].
LHX8 interacts with HTT (IntAct) [PMID 32814053]; ISL2 (IntAct/BioGRID) [PMID 35140242]; KIF1B (IntAct) [PMID 32814053]; KLF3 (IntAct/BioGRID) [PMID 25416956, 31515488]; KMT2D (IntAct/BioGRID) [PMID 35140242]; KRT85 (IntAct/BioGRID) [PMID 32296183]; LDB1 (IntAct/BioGRID) [PMID 25416956, 32296183, 35140242]; LDB2 (IntAct/BioGRID) [PMID 32296183]; LHX6 (IntAct/BioGRID) [PMID 35140242]; LMO4 (IntAct/BioGRID) [PMID 35140242]; MBD2 (IntAct) [PMID 27593931]; NEDD9 (IntAct/BioGRID) [PMID 32296183]; NUTM1 (IntAct/BioGRID) [PMID 25416956]; PBRM1 (IntAct/BioGRID) [PMID 35140242]; PCGF1 (IntAct/BioGRID) [PMID 35140242]; PEX1 (IntAct) [PMID 32814053]; PHB1 (IntAct/BioGRID) [PMID 35140242]; PHF10 (IntAct/BioGRID) [PMID 35140242]; PLCG2 (IntAct/BioGRID) [PMID 25814554]; PRPF31 (IntAct/BioGRID) [PMID 32296183]; PYGO1 (IntAct/BioGRID) [PMID 24981860]; PYGO2 (IntAct/BioGRID) [PMID 35140242]; RNF11 (IntAct) [PMID 32814053]; SCYL3 (IntAct/BioGRID) [PMID 25416956]; SIK1 (BioGRID) [PMID 32296183].
LHX8 interacts with SMARCA2 (IntAct/BioGRID) [PMID 35140242]; SMARCD2 (IntAct/BioGRID) [PMID 35140242]; SPRED1 (IntAct) [PMID 32814053]; SSBP2 (IntAct/BioGRID) [PMID 35140242]; SSBP3 (IntAct/BioGRID) [PMID 35140242]; SSBP4 (IntAct/BioGRID) [PMID 26186194, 28514442, 33961781, 35140242]; SUV39H1 (IntAct/BioGRID) [PMID 23455924]; TBC1D1 (IntAct/BioGRID) [PMID 32296183]; TBC1D22B (IntAct/BioGRID) [PMID 32296183]; TFAM (IntAct/BioGRID) [PMID 35140242]; TLE1 (IntAct/BioGRID) [PMID 35140242]; TSC1 (IntAct) [PMID 32814053]; UBQLN1 (IntAct) [PMID 32814053]; WFS1 (IntAct) [PMID 32814053]; ZBTB24 (IntAct/BioGRID) [PMID 32296183]; ZNF609 (IntAct/BioGRID) [PMID 35140242].